VEGF-activated neuropilin signaling pathway
Bos taurus, Gene Ontology annotations

The series of molecular signals initiated by vascular endothelial growth factor (VEGF) binding to a neuropilin protein on the surface of a target cell, and ending with the regulation of a downstream cellular process, e.g. transcription.

Identifier: GO:0038190
Synonyms: vascular endothelial growth factor-activated neuropilin signaling pathway; VEGF-Npn-1 signaling
Parent terms: is a vascular endothelial growth factor signaling pathway; is a neuropilin signaling pathway
Aspect: biological process
Evidence codes: IEA electronic annotation

Genes annotated directly (1):
- NRP1 (neuropilin 1): involved in, IEA
